Compounds and their targets, Probes & Drugs
Organism: Homo sapiens

PD225208: BTK (covalent; biochemical pActivity 8.72)
PD234702: BTK (covalent; biochemical pActivity 8.72)
PD235093: BTK (covalent; biochemical pActivity 8.72)
PD235120: BTK (covalent; biochemical pActivity 8.72)
PD235125: BTK (covalent; biochemical pActivity 8.72)
PD169894: BTK (covalent; biochemical pActivity 8.72; cellular pActivity 7.26)
PD137973: BTK (covalent; biochemical pActivity 8.72; cellular pActivity 7.64)
PD169878: BTK (covalent; biochemical pActivity 8.72; cellular pActivity 8.66); EGFR (biochemical pActivity 8.16)
PD169883: BTK (covalent; biochemical pActivity 8.72; cellular pActivity 8.66); EGFR (biochemical pActivity 8.92)
PD169909: BTK (covalent; biochemical pActivity 8.74; cellular pActivity 6.82)
PD235434: BTK (covalent; biochemical pActivity 8.77; cellular pActivity 8.77); EGFR (biochemical pActivity 7.21); TEC (biochemical pActivity 7.96)
PD225075: BTK (covalent; biochemical pActivity 8.8)
PD235105: BTK (covalent; biochemical pActivity 8.8)
PD135415: BTK (covalent; biochemical pActivity 8.8); KCNH2 (covalent)
PD170003: BTK (covalent; biochemical pActivity 8.82; cellular pActivity 8.82)
PD136927: BTK (covalent; biochemical pActivity 8.83)
PD169899: BTK (covalent; biochemical pActivity 8.85)
PD169933: BTK (covalent; biochemical pActivity 8.85)
PD235107: BTK (covalent; biochemical pActivity 8.85)
PD235119: BTK (covalent; biochemical pActivity 8.85)
PD235129: BTK (covalent; biochemical pActivity 8.85)
PD169919: BTK (covalent; biochemical pActivity 8.85; cellular pActivity 7.52)
PD235112: BTK (covalent; biochemical pActivity 8.87)
PD234601: BTK (covalent; biochemical pActivity 8.89)
PD235114: BTK (covalent; biochemical pActivity 8.89)
PD169904: BTK (covalent; biochemical pActivity 8.89; cellular pActivity 6.45)
PD169875: BTK (covalent; biochemical pActivity 8.89; cellular pActivity 8.24); EGFR (biochemical pActivity 9.1)
PD169923: BTK (covalent; biochemical pActivity 8.8; cellular pActivity 8.16)
PD169876: BTK (covalent; biochemical pActivity 8.8; cellular pActivity 8.7); EGFR (biochemical pActivity 9.52)
PD225068: BTK (covalent; biochemical pActivity 8.92)
PD234611: BTK (covalent; biochemical pActivity 8.92)
PD235121: BTK (covalent; biochemical pActivity 8.92)
PD235124: BTK (covalent; biochemical pActivity 8.92)
PD169920: BTK (covalent; biochemical pActivity 8.92; cellular pActivity 7.55)
PD137746: BTK (covalent; biochemical pActivity 8.94; cellular pActivity 8.37)
PD234605: BTK (covalent; biochemical pActivity 8.96)
PD235113: BTK (covalent; biochemical pActivity 8.96)
PD235435: BTK (covalent; biochemical pActivity 8.96; cellular pActivity 8.96); TEC (biochemical pActivity 8.23); EGFR (biochemical pActivity 7.96)
PD136929: BTK (covalent; biochemical pActivity 8.97)
PD225240: BTK (covalent; biochemical pActivity 9.0)
